# ZNF275 (zinc finger protein 275)

Organism: Homo sapiens
Source: ChEA3 tissue library, skin
Content: genes co-expressed with the factor in samples of this tissue

Co-expressed genes (300):
AP000857.2, RP1-59B16.1, RP11-521C20.1, RPS10P28, PRDX2P3, ZNF859P, USP9YP28, MTND5P21, HSFX2, CTB-47B8.5, RP11-753B7.2, RAB9BP1, RP11-116B19.2, RP11-178C3.1, AC073264.6, PGM5P4, OR7E156P, RP11-763B22.11, BEND7P1, MTND6P6, RP11-96J15.2, AC133141.1, TCIM, BRPF1, RP11-420K10.1,
NEK6, AC092881.1, SEPTIN11, YWHAZP4, RPL7P36, RP11-93L14.1, RP11-157J24.1, PLET1, MAB21L1, OR7E29P, ZNF251, PATE1, RPL21P1, TRAF6P1, HSFY2, RPS26P11, DAP, APOOP1, FBLN5, KRT18P51, CALD1, TBC1D3JP, ARL16, CXADRP2, GUCY1B1,
KRT17P8, HNRNPA3P12, USP9YP14, WNT5A, LUM, SCN8A, URGCP, CDH11, EEF1B2P1, RP11-254B13.4, AC027612.1, AC125238.2, PDK2, NLRC4, RP11-295P9.13, MBL1P, LINC03124, MYADM, PWWP3B, PLG, RP11-51F16.9, RPL10AP1, AC007383.6, ZRSR2P1, MIEF2,
RPSAP52, CRTC3, AC074121.4, AP000925.2, AC003989.4, TPRKBP1, AC240274.1, ZNF618, CACNA1C, DAB2, RTL6, NBPF12, C1orf198, PANK4, PLA2G5, ZMYM5, S100G, ZNF852, OLFML3, RASGRF1, ATG101, RSU1P2, DRD4, DSTNP2, MXRA7,
NAV1, RPS21P4, UBE2V1P1, S1PR3, AFAP1, PTPN9, CEACAMP8, DENND5A, ADRA1D, ADAMTS1, DPY19L1P2, SEC31A, ZBTB5, SEC24D, SLC2A12, PSG7, GOLGA8H, AC007969.4, TRIM60, YWHAQP6, IRAG1, THY1, RP11-676M6.1, CTIF, LLNLR-285B5.1,
CPT1C, MTCL1, CCN1, SSTR1, CEP89, NAGPA, GPX7, TRIP4, AKR7L, RBPMS, SNRPA1, CD276, TGFB1I1, AC006026.1, RP11-734E19.1, UTS2B, ZNF605, ARHGAP17, KIAA1549, U2AF1, ARF4, SPDYE3, PARVA, FAP, RP11-452G18.1,
FUNDC1, AHRR, TBX3, PRR16, FZD2, EXT1, CTSL3P, COPZ2, HYLS1, SELENOM, HCST, KRT18P23, SPATA3, LAYN, RP11-113K21.1, CAPZB, EIF4E2, CCDC197, CEACAMP10, FNDC3B, EEF2KMT, UBL5P2, SELENOF, TBL1X, RPL5P33,
ABC14-864958H18.2, RP11-339B21.8, CBLN3, DRAM1, SEC14L1, RP5-1053E7.3, KCTD10, TPM1, NID1, MAGED1, CYCSP43, HDLBP, RP11-467I20.3, FDX1P1, PCDH18, TSPYL4, SLC6A6P1, TAB3P1, FBN2, GLIS2, RPSAP42, PXDN, MTHFD1L, LAMC1, FOXRED1,
CREB3L1, TPT1P13, MAGED4B, OR10AA1P, CITED2, CD99, RUSC2, RAB11FIP5, FRMD6, RPL31P61, CTC-340A15.1, GPX8, SPDYE5, SMAD7, PA2G4P3, NEXN, FMO6P, ZNF586, ST3GAL1, SLC16A3, FBXL7, SPDYE6, P3H1, NUMBL, EIF2AK2,
TPM4, RP11-578F21.2, MICAL2, ANOS2P, LPIN2, ALDH1L2, SPARC, ARCN1, RIPOR1, FERMT2, TBCE, ALPK2, PPIAP28, TRAM2, POFUT2, RP11-573G6.2, TRAF6, ADORA2B, RIPK3, NREP, AC008522.1, THBS1, MAGOH3P, INPP5A, NLGN4Y,
HIC1, STK17A, PCOLCE, FAM114A1, CCN2, RPL10P3, RPL7P38, MYLK, FBXL12, HDHD5, KASH5, BTRC, COX10, CD101, ERC1, SUCLA2P1, RAI14, FKBP14, NBPF1, FMN2, GRK5, NBPF7P, APBA1, MIPEP, HMGB1P44,
SERPING1, GNA12, TCAF1, KIAA1586, PPIAP32, PI4KAP2, ASB5, CD248, ASAP1, RP11-360O19.5, AC015977.5, SHOC1, GREM1, PLOD1, COA7, WBP1LP2, CNTNAP1, VCL, CERCAM, SYT11, PDZRN3, ZHX3, SIPA1L1, TEAD1, DET1
